Organism: Homo sapiens
Source: Harmonizome dataset DISEASES Text-mining Gene-Disease Association Evidence Scores
Set type: disease
Association: gene-disease associations from automated text-mining of biomedical literature
Measurement: association by text-mining

Genes (18):
SLC4A4, GLYR1, PTK6, COL8A2, MRAP, VSX1, WDR11, DHX9, PLAT, FRZB, NDP, HLA-C, FBN1, CA2, AHR, NOD2, PTH, GFAP

Set: band keratopathy
OMIM mapping confirmed by DO. [SN]. (Human Disease Ontology, DOID_11164)
